TG(22:2(13Z,16Z)/20:4(8Z,11Z,14Z,17Z)/22:4(7Z,10Z,13Z,16Z))
Homo sapiens, Harmonizome dataset HMDB Metabolites of Enzymes

Link: http://www.hmdb.ca/metabolites/HMDB54592
Set type: metabolite
Association: protein-metabolite associations by manual literature curation
Measurement: association by literature curation

Genes (34):
- LPL (lipoprotein lipase)
- PNLIP (pancreatic lipase)
- MTTP (microsomal triglyceride transfer protein)
- CD36 (CD36 molecule (CD36 blood group))
- LIPC (lipase C, hepatic type)
- DGAT2 (diacylglycerol O-acyltransferase 2)
- PNLIPRP1 (pancreatic lipase related protein 1)
- CETP (cholesteryl ester transfer protein)
- MOGAT3 (monoacylglycerol O-acyltransferase 3)
- PNPLA3 (patatin like domain 3, 1-acylglycerol-3-phosphate O-acyltransferase)
- PLB1 (phospholipase B1)
- PNPLA4 (patatin like domain 4, phospholipase and triacylglycerol lipase)
- P4HB (prolyl 4-hydroxylase subunit beta)
- APOC3 (apolipoprotein C3)
- LIPF (lipase F, gastric type)
- LIPE (lipase E, hormone sensitive type)
- SLC27A1 (solute carrier family 27 member 1)
- APOA5 (apolipoprotein A5)
- APOB (apolipoprotein B)
- PNLIPRP2 (pancreatic lipase related protein 2 (gene/pseudogene))
- CEL (carboxyl ester lipase)
- CES1 (carboxylesterase 1)
- MGLL (monoglyceride lipase)
- APOA4 (apolipoprotein A4)
- CPT2 (carnitine palmitoyltransferase 2)
- LIPA (lipase A, lysosomal acid type)
- DGAT1 (diacylglycerol O-acyltransferase 1)
- APOE (apolipoprotein E)
- APOA1 (apolipoprotein A1)
- LIPG (lipase G, endothelial type)
- MOGAT2 (monoacylglycerol O-acyltransferase 2)
- CPT1A (carnitine palmitoyltransferase 1A)
- MOGAT1 (monoacylglycerol O-acyltransferase 1)
- CPT1B (carnitine palmitoyltransferase 1B)
